vesicle coat
Bos taurus, Gene Ontology annotations

A membrane coat found on a coated vesicle.

Identifier: GO:0030120
Parent terms: is a membrane coat; part of coated vesicle membrane
Child terms with annotated genes: clathrin vesicle coat (25); COPI vesicle coat (12); COPII vesicle coat (13)
Aspect: cellular component
Evidence codes: IEA electronic annotation

Genes annotated directly (1):
- SEC31B (SEC31 homolog B, COPII coat complex component): part of, IEA

Further genes annotated to more specific terms (49):
CLINT1, AP2M1, KLHL12, COPG1, SAR1B, CIDEB, CLTC, PEF1, SLC18A3, EPS15, COPZ2, NECAP1, COPB2, AP2B1, NECAP2, AP1M2, AP1S3, TBC1D5, AP1S2, COPE, STON1, AP1G1, SEC24A, SEC24D, COPZ1,
AP1G2, ARCN1, SEC24B, SYNRG, DIPK2A, CLTA, SCYL1, COPG2, COPA, EPN1, AP1S1, CLBA1, SEC13, SEC24C, COPB1, ENTHD1, AP2A2, SEC23A, TMED3, SAR1A, CLTB, SEC23B, AP2S1, AP1M1
